SNAI1 (snail family transcriptional repressor 1)
Homo sapiens, ChEA3 tissue library, other lower GI

Content: genes co-expressed with the factor in samples of this tissue

Co-expressed genes (300):
SOCS1, SYT3, RP11-173A6.2, KIF26A, FGD1, SRD5A1P1, CHST8, RP11-449H3.1, EVA1B, MARVELD1, CPZ, RPL15P20, RP11-295K3.1, RPL21P103, POM121L10P, MMP17, NEFM, FSCN1, RP11-20O24.1, STEAP1B, COX6B1P4, NDUFB4P8, RP11-52B19.1, THAP5P1, MAGED4B,
HMGB1P27, RP11-382N13.1, CTC-232H10.1, AC003002.4, SLC9A5, KCTD17, RPL23AP49, BP-2171C21.4, RP13-228J13.6, RP11-313M3.1, AL590762.11, ISLR, TWIST2, RPL7P56, ATXN7L2, SLC25A14P1, SAMD14, CRABP2, EFCAB8, RP11-384B12.3, PCDHGC3, GS1-124K5.10, CDC42EP2, TMEM158, FZD2,
WNT6, CLIP3, CTD-3035D6.1, GYPC, HIC1, MFAP2, EFEMP2, DUSP15, GAMT, STMN3, MAPK7, GPC1, SIX5, PNMA8B, ELFN1, NPM1P21, PCBP4, EEF1A1P31, DPP6, ESPNL, SRRM3, GNL1, RPL35P8, LY6E, NOP56P3,
NUMBL, PRX, TNFRSF4, TCEA2, RP11-57C19.2, KCNV2, CD248, FOXL2, RBP7, PACS1, GJC2, CHPF2, THY1, EBF4, CLEC11A, AMIGO3, TMEM256-PLSCR3, NDN, RUSC2, PNMA6A, ADRA2C, EHD2, RASA3, ZNF618, TMEM119,
NT5M, CD276, C1QTNF6, LYNX1, OSR2, NACAD, SHISA4, KLF2P1, TUBG2, RHBDF1, HPDL, PIN4P1, AC107983.4, EFS, SERPINH1, GPX8, KRT17, EIF4EBP1, SLC4A3, SYN1, ECM1, EIF4BP6, FBLN7, GRID1, ACP5,
DASS-161H22.6, EPHB6, C17orf107, NAB2, DAXX, P3H3, BMP1, RTN4RL2, RP11-142L4.2, CENPW, DRGX, BMP7, TSPYL3, DLL3, HMGB1P1, NPC2, CDH4, CTSF, MEIS3, PMEPA1, ADAMTS7, COL1A1, INHBE, PLOD1, MEPCE,
RP11-497H16.8, EDC3, RTL8C, VEGFB, SMARCB1, PDLIM4, PCGF2, GPX7, ROBO3, CYGB, NTNG2, CHST14, CLEC4C, PLPPR2, NXN, FKBP10, PRAF2, RP11-302B13.1, CTXN1, LSM10, RARG, ASPRV1, DLGAP4, DDX11L9, DBN1,
RPS3AP49, LRFN1, KCNC1, CA11, MYLK2, SCARF2, NRXN2, ELK1, NT5DC2, BRF2, EFNB3, RSPH6A, POU2AF2, DIRAS1, RTN4R, ZNF581, ZNF362, LDOC1, ANKRD34A, LIMD2, CAMK1G, MMP11, CTD-2369P2.12, SNAP47, A1BG,
PLOD3, PPP1R18, NAGA, TMEM198B, SYNGR1, TAFA5, CPNE1, CDK4, KRABD1, RAB34, PCOLCE, C3orf18, IFITM3, NMB, MAGED1, PIGT, C8orf58, MXRA8, SMO, SLC22A17, PIANP, SDK2, ENOX1, CDKN2C, LGALS1,
BGN, PTMS, CAVIN3, GLIPR2, DUSP7, HOXD11, PTK7, MRPS6, HSPA12B, SHMT2, ZNF703, DOK7, LHPP, NECTIN2, VASN, ZNF580, CNRIP1, MARCKSL1, HTR1E, ERICH6, BOK, CCDC106, CMTM3, FJX1, IFITM1,
SRM, SNAPC2, TRIP6, CCN5, FOXS1, RAMP1, TMEM201, GLI1, OLFM2, SLC43A3, COL26A1, MAGEH1, PLD3, UBE2I, IMPDH1, LRRC8A, AC090958.1, PKIG, NRSN2, TBX2, CDC42EP1, AHDC1, VMA22, LAGE3, BMERB1,
LGALS7B, SNTA1, VPS26B, TMEM109, NFATC4, TCF7L1, RP11-673E1.3, YIF1A, HOMER3, SDK1, GPSM1, RTN2, IKZF4, MANBAL, STARD3NL, TSEN34, HCFC1R1, DPYSL4, KCNIP3, MRC2, OAF, TEDC2, HSD17B14, ZNF469, OSBPL5
